Gene class: Potassium transport
Species: Homo sapiens
Database: Human Protein Atlas

Genes (126):
ABCB8, ATP12A, ATP1A1, ATP1A2, ATP1A3, ATP1A4, ATP1B1, ATP1B2, ATP1B3, ATP4A, ATP4B, CCDC51, FXYD1, FXYD2, FXYD3, FXYD4, FXYD5, FXYD6, FXYD7, HCN1, HCN2, HCN3, HCN4, KCNA1, KCNA10,
KCNA2, KCNA3, KCNA4, KCNA5, KCNA6, KCNA7, KCNAB1, KCNAB2, KCNAB3, KCNB1, KCNB2, KCNC1, KCNC2, KCNC3, KCNC4, KCND1, KCND2, KCND3, KCNE1, KCNE2, KCNE3, KCNE4, KCNF1, KCNG1, KCNG2,
KCNG3, KCNG4, KCNH1, KCNH2, KCNH3, KCNH4, KCNH5, KCNH6, KCNH7, KCNH8, KCNIP1, KCNIP2, KCNIP3, KCNIP4, KCNJ1, KCNJ10, KCNJ11, KCNJ12, KCNJ13, KCNJ14, KCNJ15, KCNJ16, KCNJ18, KCNJ2, KCNJ3,
KCNJ4, KCNJ5, KCNJ6, KCNJ8, KCNJ9, KCNK1, KCNK10, KCNK12, KCNK13, KCNK15, KCNK16, KCNK17, KCNK18, KCNK2, KCNK3, KCNK4, KCNK5, KCNK6, KCNK7, KCNK9, KCNMA1, KCNQ1, KCNQ2, KCNQ3, KCNQ4,
KCNQ5, KCNS1, KCNS2, KCNS3, KCNT1, KCNT2, KCNU1, KCNV1, KCNV2, LETM1, PKD2, SLC12A1, SLC12A2, SLC12A4, SLC12A5, SLC12A6, SLC12A7, SLC12A8, SLC24A2, SLC24A3, SLC24A4, SLC24A5, SLC9A7, TMEM175, TMEM38A,
TMEM38B
